# prednisone

Organism: Homo sapiens
Source: Harmonizome dataset GeneRIF Biological Term Annotations
Set type: biological term
Association: gene-biological term associations from literature-supported statements describing functions of genes
Measurement: association by literature curation

A synthetic glucocorticoid drug that is particularly effective as an immunosuppressant, and affects virtually all of the immune system. Prednisone is a prodrug that is converted by the liver into prednisolone (a beta-hydroxy group instead of the oxo group at position 11), which is the active drug and also a steroid. (Chemical Entities of Biological Interest Ontology, CHEBI_8382)

Genes (9):
- GRN (granulin precursor)
- HDAC4 (histone deacetylase 4)
- IL10 (interleukin 10)
- LAT2 (linker for activation of T cells family member 2)
- MDM2 (MDM2 proto-oncogene)
- NR3C1 (nuclear receptor subfamily 3 group C member 1)
- PTPN11 (protein tyrosine phosphatase non-receptor type 11)
- TFR2 (transferrin receptor 2)
- TNF (tumor necrosis factor)
